Organism: Homo sapiens
Source: Harmonizome dataset GeneSigDB Published Gene Signatures
Set type: PubMedID
Association: gene-PubMedID associations by PubMedID of publication reporting gene signature
Measurement: association by data aggregation

Genes (34):
ADAMTS1 ATP2A3 CA1 CCN2 DAZ2 DAZ3 DAZ4 DUSP6 EGR3 EGR4 FABP1 FGFR2 GABRP HS3ST1 ING1 MUC2 MUC5B NR4A3 NUDT2 ORM1 PCDHA12 PCK1 PGA5 PGC PHLDA1
PMAIP1 RPS6KB1 SCGB2A1 SI SLC26A3 SLC7A5 SOX9 UGT2B17 WEE1

Gene list: 15814623-Table3
Study: PMID:15814623
Link: http://genesigdb.org/genesigdb/signaturedetail.jsp?signatureId=15814623-Table3
